# glycolytic process

Organism: Gallus gallus
Source: Gene Ontology annotations
Aspect: biological process
Evidence codes: IBA biological aspect of ancestor; IEA electronic annotation; ISA sequence alignment; NAS non-traceable author statement; TAS traceable author statement

The chemical reactions and pathways resulting in the breakdown of a carbohydrate into pyruvate, with the concomitant production of a small amount of ATP and the reduction of NAD(P) to NAD(P)H. Glycolysis begins with the metabolism of a carbohydrate to generate products that can enter the pathway and ends with the production of pyruvate. Pyruvate may be converted to acetyl-coenzyme A, ethanol, lactate, or other small molecules.

Genes annotated directly (6):
- ALDOB (aldolase, fructose-bisphosphate B): involved in, TAS; IEA; IBA; ISA PMID:2985560
- ALDOC (aldolase, fructose-bisphosphate C): involved in, TAS; IEA; IBA
- GAPDH (glyceraldehyde-3-phosphate dehydrogenase): involved in, NAS PMID:6687938; IBA; IEA
- PKLR (pyruvate kinase, liver and RBC): involved in, TAS; IEA; IBA
- PGAM1 (phosphoglycerate mutase 1): involved in, TAS; IEA
- PGK2 (phosphoglycerate kinase 2): involved in, TAS; IEA; IBA

Genes annotated directly: involved in, IEA; IBA (10):
HK3, HK2, ENO3, ENO1, ALDOA, ENO2, GPI, GCK, TPI1, ENO4

Genes annotated directly: involved in, IEA (8):
BPGM, PFKL, HKDC1, ADPGK, HK1, PFKFB2, PFKM, PFKP

Identifier: GO:0006096
Parent terms: is a pyruvate metabolic process; is a generation of precursor metabolites and energy; is a carbohydrate catabolic process; is a pyridine nucleotide catabolic process; is a ADP catabolic process; is a ATP metabolic process; is a nicotinamide nucleotide metabolic process; part of aerobic respiration
Child terms with annotated genes: glycolytic process through fructose-6-phosphate (7)
